Organism: Mus musculus
Source: miEAA, NPInter mature

microRNAs (1):
- mmu-miR-370-3p

microRNA set: NONMMUG021649
